Gene set: COLO205
Species: Homo sapiens
Database: Harmonizome dataset BioGPS Cell Line Gene Expression Profiles
Set type: cell line
Association: gene-cell line associations by differential expression of gene across cell lines
Measurement: gene expression by microarray

High expression (1013):
PDK3, IFT88, SORBS1, PPCDC, PLA2G2A, ANKRD40CL, CHST11, ZNF750, CYP3A5, LRP4, MAP7, VWA8, CD244, MRPS10, SPATA2, HMGCS2, IL20RA, ERMAP, TMEM62, OARD1, CXCR3, PRSS1, KLHL3, KCNK5, TASP1,
MANSC1, JMJD7, CYP2B6, TBCC, PRR15L, AQP1, ITPKA, TUBAL3, UBR2, TGM5, BICRAL, SAYSD1, SGK2, PFKFB2, FGF9, BSPRY, GPA33, MYO1A, LGALS4, TAS2R10, NEB, ERP44, COX11, COX16, B3GALT5,
FCGRT, BAAT, CYP4F12, SPRR1A, SPRR1B, ARHGEF10L, CRYL1, SNTB1, AQR, RNF43, LMO7, EHHADH, ANKEF1, BTN1A1, SLC46A3, SLC5A1, AACS, ELF3, SAP18, PEX7, RAB15, EDAR, PAK1, SCYL3, APOBEC1,
PIWIL1, PCK1, TOX3, MVB12B, HSPA12A, C11orf21, CYP4F2, ACSL5, TFF3, TMPRSS4, ANO1, MIPEP, GPX2, UNC93A, ERCC5, GALK2, SLC27A2, AZGP1, TSPAN8, EVPL, MED4, SRD5A1, NAXD, MTRF1, COQ8A,
CDC14B, MICU2, ALG5, ARHGAP26, SEC23B, MED20, FERMT1, TBPL1, GPALPP1, ERAP1, BYSL, UTP14C, HBS1L, GIN1, TMCO1, TM9SF2, DNAJC15, MKKS, SUCLA2, MRPL46, PIGA, STK24, GOSR1, VDAC1, GLO1,
SDC1, EXOSC8, TRMO, TST, NDUFAF1, UBR4, CLN5, PSMF1, METTL18, LRRC1, GMDS, MTMR6, ENOX2, PGAP4, ATP11A, RPL21, AFTPH, TNFRSF1B, CILK1, PIBF1, FASTKD5, EPB41L4B, NEK3, PROSER1, ZXDC,
INTS6, EMP2, EBAG9, SOX30, PPP1R2, EPHB2, EFHC1, MRPS31, RAB20, IFNGR1, PAPOLG, MAP3K5, ZCCHC10, RAB6A, TMEM14A, GSDMB, EPCAM, RPL34, EIF2S2, UCHL3, ZNF710, NUFIP1, TSC22D1, RAB11A, PITX2,
PLEK2, UGGT1, TRAF5, SLC25A15, AKR7A3, LY75, RASSF9, RIBC2, SPRR3, YBX2, CDH17, KRT6B, SERPINA4, BAIAP2L2, UGT8, PRSS3, PRSS2, CYP2C18, POF1B, HDAC4, ATP2C2, ABCA12, SLC7A7, FUT3, AMACR,
ZNF165, GK, IL23A, ALDH8A1, BMP7, LONRF3, TBC1D8B, FABP6, PLCH1, REPS2, DPEP1, PKP1, EPS8L3, PPARGC1A, ABCC3, VPS37A, KBTBD11, GK3, GAREM1, CCR1, S100P, BARX2, CYP4F3, FMO5, PIP5K1B,
GRAMD1C, MYO5C, PAFAH2, FAAH, OVOL2, ARSL, NCOR1, TAF5L, DLEU1, ZNF200, PCCA, RABL3, PDS5B, USPL1, CLN6, FANCF, TMEM51, DARS2, PERP, STK38L, LPCAT1, CARMIL1, ACOX1, CPPED1, TM9SF3,
RNF6, FZD5, RFK, MRPL57, ZNF232, UQCRQ, CCR6, PYROXD1, FEM1C, TFRC, TRIM13, SLC35B1, AHI1, NIPA2, LRBA, OBI1, NAT1, MRPL48, CSTF1, TPT1, SERP1, STAB2, VIL1, CRNKL1, SLC24A1,
RNFT1, PCTP, TUBD1, CDK8, LIMK2, MRPL58, FLAD1, DLG3, RNF128, MTRR, SPG11, COG2, CPD, POMP, GATA1, ARMCX5, MED13, SLTM, ADD3, SLC12A2, NDUFS4, MGST3, AREG, PSPC1, XPA,
PIK3C2B, EIF3J, ARHGEF3, RBBP5, GCNT3, SERPINB5, MYO15B, TPPP3, ZC3H12A, RNASEH2B, KLK6, KLK8, WFDC2, CDHR2, ESRP1, SKAP1, LRRC36, TSPAN32, C4BPA, DNAH9, LCK, MDFI, PDZK1, ZNF239, IGLV3-19,
ATP9B, PON3, IL22RA1, KALRN, PPARG, SACK1E, USH1C, KIZ, ACP3, TFEB, MTMR11, POU2F1, MYB, UGT2B4, BDKRB2, KCNQ1, IL1R2, OTUB2, NUBPL, CANT1, CDS1, MGST2, ING1, TCF7, UBA5,
SERPINB1, CD68, H1-0, SUPT20H, IL10RB, SUSD6, ARHGEF7, AP5M1, COX7C, CHMP4A, SLC35D2, PIGB, ARFIP1, FBXO9, AKAP11, ERI2, PUDP, PYGM, SNRPA1, STN1, DIABLO, CCDC82, CTBP2, GALNT3, SLCO2B1,
LIPT1, CD46, NUDT15, RAP2A, SURF2, RAB5IF, RBCK1, SORL1, MYCBP, EIF1AY, WBP4, AGA, HDAC1, ESD, KDM4C, KLF5, SERINC5, GAD1, ZNF189, GFPT1, AKR1C1, ERMP1, MUC13, MLYCD, SFT2D2,
ALDH3A1, CYP27A1, GLCE, HOXC5, STS, TMC5, FUT2, LYZ, SLC37A1, TTC12, DIS3, FZD10, ADAM8, LCN2, PYCARD, FICD, CYP2J2, A1CF, TGM3, EPHB6, SLC44A4, CCDC30, TLX1, BATF, NT5DC3,
HGD, FOXA2, FABP1, ENPEP, GRHL2, GAS2, FCER2, ANXA13, SYK, SLC9A8, HCP5, TMPRSS2, CEACAM5, SPRR2B, BCL11B, GIPC2, FA2H, FUT6, UGT2A3, CASK, ACP1, TRMT1L, TPP2, ITGA6, MRPS14,
SNX11, ERCC8, URB1, LOC157562, NOD2, STK39, KIF2A, SLC33A1, MAP2K6, HMGCL, FNDC3A, MIA2, TAOK3, PHKA2, TGS1, CBR4, SH3YL1, GTF3A, TMEM208, UFM1, VAPB, SORD, UQCRB, PLGRKT, NUP62CL,
SSUH2, EIF2B5, KIF13B, OR5I1, AP1AR, COX6A1, TTC17, B4GALT5, TMED2, HOMER1, DHX35, TUBGCP3, ABCB6, TFCP2L1, PXMP4, AIMP1, PCMTD2, ZBTB35, RASA1, ASB4, HSD17B11, ETFDH, KCNS3, TOM1L1, TMEM39A,
MAOA, AKAP1, LPXN, PHF11, HSD17B12, RNF34, ABHD2, EAF2, PCDHB1, NET1, GOLGB1, ZNF143, PPCS, ZDHHC3, B4GALT4, CCNO, BNIP1, B3GNT3, PPIP5K1, AKR1C3, TDRD3, SORBS2, PCP4, TBC1D30, ACSM3,
CA9, CEMIP, THNSL2, FBP1, VILL, ZNF133, FAM174B, SULT2B1, AGR2, FUT4, KDM5D, BMP4, SLC43A1, SPINK1, HDHD3, IRF8, PRSS16, OTUD3, NSUN3, APOL6, CLDN7, CALML4, TCN1, KCTD3, PHF3,
XBP1, EDEM3, KMT5B, HADH, MRPS22, CLDN15, ZMYM5, TIAM1, COX7B, SYNE2, DSCR4, RAD51, NUP88, ANAPC10, N4BP2L2, BCAS1, DDC, ECH1, ZDHHC6, WFS1, STOML1, NSF, ZNHIT3, RSL24D1, SCNN1A,
BORA, ZSCAN32, GCLC, SEPHS2, COX4I1, MTMR2, AVEN, CPAP, MOCOS, PDHA1, TIMM17A, ALDH1A1, SLC25A42, NUBP1, ETV3, PRELID3B, TMT1A, KHNYN, PER2, MPP1, P2RX3, UBE3A, BRCA1, PLS1, L2HGDH,
TNIK, TACC2, MRPS35, PGC, WT1, SEMA4D, PARP4, ATXN1, EPHB3, LOC100506571, ADAMTS7, FAXDC2, CKAP2, ATF6, CD9, POLR3B, GGNBP2, NDUFB1, CRNN, DEPTOR, VPS4B, LAMP3, CTSS, KIF21B, SERPIND1,
CDC50B, TCN2, XPO4, RNASE1, NPL, ANG, PTCD2, NINJ2, KRT23, MCF2L, PGCKA1, PRSS12, C5, F5, SH2D2A, GPR35, AGMAT, COA3, BDH1, FLRT1, TGFBR3, ADRA2A, STAP2, MYCN, HRC,
MLXIP, ACTR5, MIEF1, MCM3, CLOCK, SUZ12, CILP, ANKRD10, AP3B1, HBEGF, RALGPS1, GPATCH1, COX5A, SLC31A1, CKLF, RUNX1, ADA, ZNF468, MSX2, CST3, TNK2, ACP6, GOLPH3L, TRIB3, TESMIN,
ABITRAM, TM4SF5, PLIN2, NDUFB3, MTF1, OR10C1, SNRNP35, ALX4, TTC39A, FAN1, TEX30, DUSP22, SLC28A3, AP1G2, DHRS7B, MBOAT2, ETFB, PIGF, INAVA, RBM39, UCK2, SEC16A, ZFAND1, LGMN, TGDS,
LORICRIN, EREG, SHB, DTX4, UBE2D2, WIPF2, POP5, SREBF1, IFNA17, MRPL13, LCMT2, MYH2, FRAT2, DNAAF8, GTPBP8, ZNF184, STX18, DDIT3, COQ4, ECE2, CETP, XRCC4, NMI, ANKRA2, TAF9,
DOCK9, CLEC11A, CAAP1, USP16, ITGA8, ZHX2, UFC1, C14orf93, ERICH1, PCSK6, PDCD10, GHITM, RNF121, DOP1B, GCHFR, ATP10B, ATF6B, CHN2, NTSR1, FUT1, INPP5D, SPON2, INHBB, NR1H3, KLK1,
LIPC, UGT2B28, LAMA3, TFF1, LOC730101, LGR5, CASP6, SEMA4G, CEP72, LMBRD1, WDR5B, KLHDC4, MAGT1, BRME1, AKR1C2, RNF113A, PREX2, TOMM70, NEBL, SARS2, CSTF2T, IL5, UNC13B, RPL37, TMEM87A,
KRT9, SLC35A5, CMTM6, HSDL2, POLR1D, TAF15, RPS3A, TACO1, NFYA, PLA2G12A, SLC67A1, SMYD3, SGF29, FARS2, UBL3, UQCRH, MYH11, MYCBP2, TMCC1, MAP3K9, NOCT, DENND4C, GLRX2, CTNNBIP1, GHSR,
ABLIM1, MDH2, TMX2, UNC119B, CTR9, GGPS1, DNAJC3, ZMYND8, NCBP1, SLC17A1, IRF6, RABGAP1L, CNIH1, PCDH1, UGP2, KIF16B, CDK5RAP1, RPUSD2, GRSF1, COX6C, DELE1, HSD17B4, CTNNA1, QTRT2, TRIM44,
SLC12A5, MTREX, RCBTB1, MAP3K8, NXT1, MRPS30, RFC3, ITGB7, RPL35, ATP5MC1, REPIN1, TOM1, ABCD3, RARRES1, MRPS28, SFTPA2, SYF2, DCAF10, NAALADL1, DIAPH2, MYCL, POLA1, ICA1, ADAP1, RGS16,
MECOM, TPK1, KIR2DS1, PPP1R12B, RAB25, MYOM2, EPHX2, CASP1, ZNF16, PRR5, RAPGEF5, ARID3A, NOTCH1, TNFSF4, NAA50, S100A11, DLGAP2, TSFM, PPP1R3D, ZSCAN5A, STEAP1, OR6A2, MAST4, SEMA6B, ALAD,
GSTA1, LOC81691, MPST, ELOVL6, KDM7A, TRAV8-3, ITIH4, EXPH5, CHCHD7, PTCH1, PPBPP2, VPS33B, GPD1, RBPJL, APOBEC3F, LOC79999, NDUFS6, TLE6, PLAGL2, DECR1, DPP8, ATP5PO, STX8, MRTFB, H3-4,
CHST15, CERS6, PALB2, PANK3, GSTT1, HOXA6, ANXA4, FASTKD1, CACNA1F, PPP6C, MFAP1, CYB5A, SAG, SMAGP, LINC00474, TBC1D22A, CNKSR1, ATP5MG, NUP58, CDH7, PPY, MIS12, ARHGAP32, PTPRE, EPB41L1,
KRT36, MGC2889, HOOK1, CYP39A1, ATAD2B, FRAT1, TOB1, RAPSN, ACOT11, RNF126P1, ZC3H13, HSPA9, TECR, DENND1B, PIGP, CASP4, FAT1, TRAPPC11, HEATR3, MNX1, EFR3B, SCAPER, COASY, ATP2A1, GJB3,
XAF1, VPS16, SGPL1, CYTH4, HSD17B2, EHF, CST7, AKR1B10, RHOH, RPH3AL, CRYGA, NANS, ANKRD49, BCCIP, DKFZP586I1420, SQOR, PER3, TMEM135, DHRS3, TSKU, TRIM2, WNT4, ZNF443, MUC1, CD5L,
ELF1, IDH1, FARP1, UBE4A, C1GALT1C1, CST4, HSPB3, GTF3C5, ELN, DNAJC16, F12, HMBOX1, AVP, HERPUD1, TRIM15, ALG6, HERC2, OSR2, ABCB7, UMOD, TBC1D4, NDUFA2, NDUFB4, OIP5, SCP2,
KCNE5, DHFR, PPP1R7, NEK2, SLC5A4, PDZD8, RPL10A, IGBP1, PCK2, ZNF280D, MPC2, FPR3, SRSF10

Low expression (535):
PRR3 HSP90AB1 AKAP8L FLNA ABHD17A KDM4B GPX4 FADS1 GNB2 BCL7C BRD3OS HMG20B MARK4 SOAT1 TNFRSF12A CALR CAPNS1 PFDN6 SLC16A1 AKT1 SNTB2 RDX QKI PCYT1A LOC440434
YIPF3 NINL ASPSCR1 HLTF PPP2R1A AP3D1 DHX38 ENAH TUBB YWHAE EIF4G1 MSANTD2 PRKCSH SMU1 FXR1 GDI1 POLR2E GET3 FUS ERI3 PDAP1 CD81 HMGN3 ACTB NBPF10
OAZ2 R3HDM4 UBE2M STX2 PLEKHO2 CNOT3 TSPAN4 KLHDC3 SPIN1 COLGALT1 HMGXB3 RAX AGK PKN1 DEGS1 DYNC1H1 RNASE3 PRMT1 RGS10 CACTIN TUBA1A FCHSD2 ARHGDIA SPPL2B SZRD1
ZYX URGCP GABBR1 EHD1 PRKACB NTAN1 CDC37 BSG RAF1 NRBP1 DIP2C NKTR STIP1 DNAJB4 RUSC2 UBE2S PFN2 CDC34 NFIC EIF5A RARG FBXW11 MED15 KMT5A GRIP2
FSTL3 PTMS SMAD4 GALNT14 MLN SENP3 ARHGAP33 ARL2 MCL1 RRP9 PRPF31 UBFD1 LDHB SDF4 MAN1B1 TRABD ARPC4 UBXN6 PLPP1 SLCO2A1 BTG3 STK17A PFKL TMEM43 STK25
AGFG1 CRTC1 RHOQ FAM216A PSKH1 PLD3 SNX17 GTF2I GNAI2 CDC5L TCEAL9 GTF2F1 OXCT1 HSPA8 RAB32 CLPTM1 CDC42EP2 UBTF PKIG CEP170 GAPDH CSNK1G2 NXPH4 GANAB MARK2
SEZ6L2 EIF2S3 DDX3X STK38 PPP5C EID1 MT1G THBS3 MPG USP33 C11orf68 FEZ2 AAMP MT1HL1 PNRC1 PHF1 RAB8B ILK KDELR1 DNMT3B HGS SRM VCP MAP4 NAA15
KLC2 MAP7D1 ROBO1 RABL6 SLC8B1 DBN1 DDX19A AP4M1 DRAP1 POFUT2 MAPKAPK2 TATDN2 PLSCR3 APBB1 DENND5A BNIP3 BNIP2 PKN2 TAB2 LAMC1 SORBS3 FNBP1 PPP4C CRTAP STIM1
CD59 ABI2 PIDD1 RBFOX2 MOB1A ZKSCAN5 PHLPP2 RELA TUBB6 CFL1 TLE5 CITED2 ATG4B PTOV1 PRCP ENO1 CACNG1 SNAPC1 PDLIM7 PPIG MYH10 PSMD6 CGGBP1 DHX9 PHC1
TRIM23 SUMO3 MLF2 FZD2 PDLIM2 JOSD1 VKORC1 CYB5R3 CBX5 WWC3 AK4 TRRAP ABL1 MTCH1 ZNF835 TUT4 MTA1 BEX3 PIP4K2B MT1H TMEM109 CCDC88A CTSL TNPO1 E2F5
NKX3-1 EPB41L2 SLC25A37 CTDSP2 TMEM115 UROD PNO1 TGFB1 CCDC85B PREP NR3C1 HRAS PALS2 PLOD1 PKD1P1 BMP1 WASHC4 SGCE MFGE8 MT1X AP2M1 ILF3 LAMP1 SCAND1 F2R
RANGAP1 PMP22 SYNCRIP BAG6 RIPK1 CAPRIN2 SLC17A7 CDK2 ZNF271P DAPK3 PKD2 UTP20 TXLNA TUBB3 UBE2G2 SMARCA1 CDC50A GNAI1 C2CD2 GNB1 SAFB PPM1F NREP HACD1 THOP1
TBC1D9 SH3GL1 EIF5B NONO ACTR1A KDM6B B3GNT1 XPO7 RHOT2 SGPP1 PCYOX1 DCAF15 PABPC4 EXOC7 DLK2 HDGFL3 IRGQ FANCG TMEM259 CD2BP2 BRD9 ANXA6 CPSF4 SLC2A4RG ROCK1
PICALM UBAP2L DDA1 RELB THOC1 ADCY3 PCOLCE SRPK2 DCUN1D4 HP1BP3 CD83 RHOC OAZ1 APLP1 BSN PILRB CELF1 N4BP1 PPP4R3A STX10 ARHGEF10 SSH1 SCD5 PPP2R3A NUTF2
OGFR CEP85 ZNF174 TJAP1 TIMM22 EIF1B RIPOR1 NCOA1 BICD2 TESK1 FAM89B SGSM2 SSX2IP CSRP2 KANK2 AKAP12 DHX30 GAMT NME4 LAPTM4B CLCC1 ANXA5 WASL DDX24 PRKAR1A
MON2 ARL2BP BAP1 SEC13 MBD1 RBMS1 UBE3C PPP4R2 RRAS2 VASP ERF BRD2 YKT6 PRPS1 PXDC1 TMSB15B KCTD20 AKR1B1 WIPI2 MED16 HOMER3 SOD2 RPS6KA4 SEMA4C MARCHF2
BLTP3B FGD1 TCAF1 CHST12 TBX2 SLC25A22 MLST8 RTL8C CNP TAF6 LRRC41 ZC3H3 LIMS1 GOLGA1 HPS5 GRINA GPS1 CAD ZNF358 UBC SELENOW PRRC2A SCRIB CNN3 PRICKLE3
GAS2L1 POTEKP TFPT SS18 TPRA1 NRAS MAP2K2 DCTN1 B4GALT2 PLEKHM2 CAV1 PTBP1 FLOT1 CERS2 WASF1 GBE1 CSDE1 ZNF580 HGSNAT MYBL1 E2F3 RNF216 P4HB FERMT2 VAMP3
FOXO3 UBN1 LRP12 OBSL1 MYO5A CD151 ATOX1 ZNF428 GNG10 ADD1 CIC SCAF11 PTPRU INPP5F EGLN1 GLRB FADS3 FSTL1 MAPKBP1 MEIS1 CCSER2 TWSG1 MT1F PPP4R1 SWAP70
LMF2 ZNF512B GPR137 FASN VARS1 CLASP1 PTAFR PEG10 OSBP2 FASTK ABHD17B MAP3K7 SMPD1 AGRN NUAK1 SNRNP40 NCS1 GNA11 MEA1 FGFR1 COL6A1 NINJ1 ZNF281 IFT25 MAPK14
STK11 DUSP14 PNMA1 BRF1 ZFTA KIF3A RTL10 ZFAND3 PHTF2 NPDC1 G3BP1 GAS1 RSF1 SAP30 ATXN2L SCRN1 C6orf15 CUL1 TNFRSF13B MRPL19 ID3 RFWD3 BLTP2 ARHGAP29 GUCY1B1
VAC14 FZD7 NCDN EXTL3 CD55 RING1 PGAM1 APBA3 SPAG9 IP6K2
